Relations of Homo sapiens CCL25 in curated interaction databases, through Pathway Commons

CCL25 interacts with ACKR2 (HPRD) [PMID 10706668]; ACKR4 (BIND/DIP/BioGRID/HPRD) [PMID 10706668]; CCL17 (IntAct/BioGRID) [PMID 28381538]; CCL5 (IntAct/BioGRID) [PMID 28381538]; CCR10 (HPRD) [PMID 10706668]; CCR9 (DIP/HPRD) [PMID 10229797, 10498628]; CXCL11 (IntAct/BioGRID) [PMID 28381538]; CXCL12 (IntAct/BioGRID) [PMID 28381538]; CXCL17 (IntAct/BioGRID) [PMID 28381538]; PF4 (IntAct/BioGRID) [PMID 28381538]; PF4V1 (IntAct/BioGRID) [PMID 28381538]; SNX27 (BioGRID) [PMID 33961781]; SPATA20 (IntAct/BioGRID) [PMID 28514442].